Gene list: PMC7409324 F4
Species: Homo sapiens
Database: Enrichr library PFOCR Pathways 2023
Study: PMC7409324
Set type: genes read from a pathway figure of a published paper
Resource: https://pfocr.wikipathways.org/

Genes (25):
IRF3 PKD2 MAK ITCH N4BP1 SMURF1 IRF9 PTPN11 REL IFNG STAT3 RNF2 PTPN2 PIN1 IRF1 JAK1 PTPN1 STAT1 JAK2 NLK STAT2 DUX4 CYLD EGFR TNIP1
